Organism: Rattus norvegicus
Source: Gene Ontology annotations
Aspect: cellular component
Evidence codes: IBA biological aspect of ancestor; IEA electronic annotation; ISO sequence orthology

Genes annotated directly (5):
- Taf1a: part of, IEA; ISO
- Taf1d: part of, IEA; ISO
- Taf1b: part of, IBA; ISO
- Tbp (TATA box binding protein): part of, ISO
- Taf1c: part of, IEA; ISO

GO term: RNA polymerase transcription factor SL1 complex
A RNA polymerase I-specific transcription factor complex that contains the TATA-box-binding protein (TBP) and at least three TBP-associated factors including proteins known in mammals as TAFI110, TAFI63 and TAFI48.
Identifier: GO:0005668
Synonyms: selectivity factor SL1 complex; TIF-IB
Parent terms: is a RNA polymerase I transcription regulator complex
